Organism: Mus musculus
Source: RegNetwork

Targets (10):
Zyx, Trp53, Tcf12, Gli3, Snai2, Snai1, Msx2, Runx2, Smad4, Sox2

Regulator: Twist1 (twist basic helix-loop-helix transcription factor 1)
